Gene list: PMC4300866 F2
Species: Homo sapiens
Database: Enrichr library PFOCR Pathways 2023
Study: PMC4300866
Set type: genes read from a pathway figure of a published paper
Resource: https://pfocr.wikipathways.org/

Genes (10):
C2, C3, MASP2, TCN1, C4A, C6, C7, MASP1, C4B, C5
